# mast cell degranulation

Organism: Rattus norvegicus
Source: Gene Ontology annotations
Aspect: biological process
Evidence codes: IEA electronic annotation; IEP expression pattern; ISO sequence orthology; ISS sequence or structural similarity

The regulated exocytosis of secretory granules containing preformed mediators such as histamine, serotonin, and neutral proteases by a mast cell.

Genes annotated directly (5):
- Cbl (Cbl proto-oncogene): involved in, IEP PMID:18243321
- Gnaq (G protein subunit alpha q): involved in, IEA; ISO
- Pla2g3 (phospholipase A2, group III): acts upstream of or within, ISO
- Rab44 (RAB44, member RAS oncogene family): acts upstream of or within, ISO | involved in, IEA; ISO
- Rasgrp1 (RAS guanyl releasing protein 1): acts upstream of or within, ISO

Genes annotated directly: involved in, ISO (6):
Scn11a, Kit, Mrgprx2, Clnk, Fcer1a, Gnai1

Genes annotated directly: involved in, ISS; ISO (5):
Nr4a3, Chga, Milr1, Grp, Gpr15lg

Further genes annotated to more specific terms (7):
- Snap23 (synaptosome associated protein 23)
- Slc18a2 (solute carrier family 18 member A2)
- Adora3 (adenosine A3 receptor)
- Btk (Bruton tyrosine kinase)
- Cd300a (Cd300a molecule)
- Lyn (LYN proto-oncogene, Src family tyrosine kinase)
- Ywhaz (tyrosine 3-monooxygenase/tryptophan 5-monooxygenase activation protein, zeta)

Identifier: GO:0043303
Synonyms: mast cell granule exocytosis
Parent terms: is a lysosome localization; is a leukocyte degranulation; is a establishment of organelle localization; part of mast cell activation involved in immune response; part of mast cell mediated immunity
Child terms with annotated genes: serotonin secretion by mast cell (2); histamine secretion by mast cell (7)
